phagocytosis, engulfment
Homo sapiens, Gene Ontology annotations

The internalization of bacteria, immune complexes and other particulate matter or of an apoptotic cell by phagocytosis, including the membrane and cytoskeletal processes required, which involves one of three mechanisms: zippering of pseudopods around a target via repeated receptor-ligand interactions, sinking of the target directly into plasma membrane of the phagocytosing cell, or induced uptake via an enhanced membrane ruffling of the phagocytosing cell similar to macropinocytosis.

Identifier: GO:0006911
Parent terms: is a plasma membrane invagination; part of phagocytosis
Child terms with annotated genes: engulfment of apoptotic cell (9)
Aspect: biological process
Evidence codes: IBA biological aspect of ancestor; IDA direct assay; IEA electronic annotation; IGI genetic interaction; IMP mutant phenotype; ISS sequence or structural similarity; TAS traceable author statement

Genes annotated directly (22):
- ADGRB1 (adhesion G protein-coupled receptor B1): involved in, IEA
- AIF1 (allograft inflammatory factor 1): involved in, ISS; IEA
- ARHGAP12 (Rho GTPase activating protein 12): involved in, IMP PMID:26465210
- ARHGAP25 (Rho GTPase activating protein 25): involved in, IMP PMID:26465210; IBA
- BIN2 (bridging integrator 2): involved in, IMP PMID:23285027; IBA
- CD36 (CD36 molecule (CD36 blood group)): involved in, TAS PMID:29111364
- CDC42 (cell division cycle 42): involved in, IMP PMID:26465210
- CLCN2 (chloride voltage-gated channel 2): involved in, IMP PMID:36964785
- DOCK1 (dedicator of cytokinesis 1): involved in, TAS PMID:9548255
- ELMO1 (engulfment and cell motility 1): involved in, IGI with CRK, DOCK1 PMID:11595183
- FCGR1A (Fc gamma receptor Ia): involved in, TAS PMID:10879688; IEA
- GSN (gelsolin): involved in, ISS (has input collagen type I trimer); IEA
- GULP1 (GULP PTB domain containing engulfment adaptor 1): acts upstream of or within, IDA PMID:11729193 | involved in, TAS PMID:10574763
- HAVCR1 (hepatitis A virus cellular receptor 1): involved in, IDA PMID:18414680; IBA
- ITGAM (integrin subunit alpha M): involved in, ISS (has input amyloid-beta complex; has input APP; occurs in microglial cell; part of amyloid-beta clearance; has input amyloid-beta complex); ISS (has input amyloid-beta complex; occurs in microglial cell; part of amyloid-beta clearance; has input ComplexPortal:CPX-1134); ISS (occurs in microglial cell; occurs in dorsal lateral geniculate nucleus; occurs in post-embryonic organism)
- ITGB2 (integrin subunit beta 2): involved in, ISS (has input amyloid-beta complex; has input APP; occurs in microglial cell; part of amyloid-beta clearance; has input amyloid-beta complex)
- MARCO (macrophage receptor with collagenous structure): involved in, ISS (occurs in astrocyte; occurs in brain; has input APP; part of amyloid-beta clearance); IEA
- MSR1 (macrophage scavenger receptor 1): involved in, ISS (has input amyloid-beta complex; occurs in microglial cell; part of amyloid-beta clearance; has input ComplexPortal:CPX-1134); IEA
- MYH9 (myosin heavy chain 9): involved in, ISS (has input collagen type I trimer); IEA
- RAC1 (Rac family small GTPase 1): involved in, IEA
- SH3BP1 (SH3 domain binding protein 1): involved in, IMP PMID:26465210
- VAMP7 (vesicle associated membrane protein 7): involved in, IBA; ISS PMID:15133481

Complexes and other annotated entities (1):
- Integrin alphaM-beta2 complex: involved in, ISS (has input amyloid-beta complex; has input APP; occurs in microglial cell; part of amyloid-beta clearance; has input amyloid-beta complex)

Further genes annotated to more specific terms (7):
BECN1 MEGF10 THBS1 XKR4 XKR6 XKR7 XKR8
